# phosphatidylinositol-3-phosphate biosynthetic process

Organism: Candida albicans SC5314
Source: Gene Ontology annotations
Aspect: biological process
Evidence codes: IBA biological aspect of ancestor; IEA electronic annotation

The chemical reactions and pathways resulting in the formation of phosphatidylinositol-3-phosphate, a phosphatidylinositol monophosphate carrying the phosphate group at the 3-position.

Genes annotated directly (1):
- VPS34 (phosphatidylinositol 3-kinase): acts upstream of or within, IEA | involved in, IBA

Identifier: GO:0036092
Synonyms: phosphatidylinositol-3-phosphate anabolism; phosphatidylinositol-3-phosphate biosynthesis; phosphatidylinositol-3-phosphate formation; phosphatidylinositol-3-phosphate synthesis; PI(3)P biosynthesis; PtdIns3P biosynthesis
Parent terms: is a phosphatidylinositol phosphate biosynthetic process
